negative regulation of protein phosphorylation (GO:0001933)
Danio rerio, FishEnrichr library GO Biological Process 2018

Set type: genes annotated to a Gene Ontology biological process

Genes (20):
inpp5kb, si:ch211-215c18, samsn1b, prkrip1, ppef2a, smad6a, prkn, inpp5jb, inpp5ka, si:dkeyp-69c1, camk2n1a, pebp1, prex2, samsn1a, rtraf, prex1, thy1, impact, camk2n2b, akt1s1
